# Spindle cell hemangioma

Organism: Homo sapiens
Source: Enrichr library Jensen DISEASES
Set type: genes associated with a disease
Resource: http://diseases.jensenlab.org/

Genes (15):
ACOT1, ADARB1, ATP5MC2, ATP5MC3, BAG1, BAG2, BNIP1, CHURC1, CLEC2A, COCH, DPH2, DSG4, GPR161, NPY5R, TESC
